alpha-2B adrenergic receptor binding
Canis lupus familiaris, Gene Ontology annotations

Binding to an alpha-2B adrenergic receptor.

Identifier: GO:0031695
Parent terms: is a adrenergic receptor binding
Aspect: molecular function
Evidence codes: IEA electronic annotation

Genes annotated directly (1):
- APLP1 (amyloid beta precursor like protein 1): enables, IEA
